microRNA set: SOD2
Species: Homo sapiens
Database: miEAA, NPInter mature

microRNAs (133):
- hsa-miR-27b-3p
- hsa-miR-4306
- hsa-miR-616-3p
- hsa-miR-1283
- hsa-miR-193b-3p
- hsa-miR-485-3p
- hsa-miR-412-3p
- hsa-miR-548p
- hsa-miR-18b-3p
- hsa-miR-335-3p
- hsa-miR-4267
- hsa-miR-524-3p
- hsa-miR-502-3p
- hsa-miR-499a-3p
- hsa-miR-222-3p
- hsa-miR-2054
- hsa-miR-371a-3p
- hsa-miR-888-3p
- hsa-miR-296-3p
- hsa-miR-215-5p
- hsa-miR-1200
- hsa-miR-4644
- hsa-miR-224-3p
- hsa-miR-633
- hsa-miR-2278
- hsa-miR-3529-5p
- hsa-miR-548x-3p
- hsa-miR-1284
- hsa-miR-3064-3p
- hsa-miR-143-3p
- hsa-miR-3065-3p
- hsa-miR-330-3p
- hsa-miR-4276
- hsa-miR-16-1-3p
- hsa-miR-30d-3p
- hsa-miR-132-3p
- hsa-miR-409-3p
- hsa-miR-17-3p
- hsa-miR-875-3p
- hsa-miR-7-1-3p
- hsa-miR-670-3p
- hsa-miR-665
- hsa-miR-33a-3p
- hsa-miR-135a-3p
- hsa-miR-32-3p
- hsa-miR-558
- hsa-miR-593-3p
- hsa-miR-489-3p
- hsa-miR-508-3p
- hsa-miR-512-3p
- hsa-miR-611
- hsa-miR-125b-1-3p
- hsa-miR-628-3p
- hsa-miR-873-5p
- hsa-miR-149-3p
- hsa-miR-34b-3p
- hsa-miR-4284
- hsa-miR-487a-3p
- hsa-miR-194-5p
- hsa-miR-514b-3p
- hsa-miR-378a-3p
- hsa-miR-30a-3p
- hsa-miR-4307
- hsa-miR-3115
- hsa-miR-450b-3p
- hsa-miR-4324
- hsa-miR-372-3p
- hsa-miR-27a-3p
- hsa-miR-4458
- hsa-miR-212-3p
- hsa-miR-361-3p
- hsa-miR-7-2-3p
- hsa-miR-187-3p
- hsa-miR-144-3p
- hsa-miR-589-3p
- hsa-miR-1251-5p
- hsa-miR-30e-3p
- hsa-miR-6504-3p
- hsa-miR-620
- hsa-miR-630
- hsa-miR-3148
- hsa-miR-1270
- hsa-miR-629-3p
- hsa-miR-219a-2-3p
- hsa-miR-342-3p
- hsa-miR-4274
- hsa-miR-769-3p
- hsa-miR-421
- hsa-miR-551b-3p
- hsa-miR-4251
- hsa-miR-495-3p
- hsa-miR-543
- hsa-miR-590-3p
- hsa-miR-646
- hsa-miR-1825
- hsa-miR-191-3p
- hsa-miR-376a-5p
- hsa-miR-185-3p
- hsa-miR-302c-3p
- hsa-miR-125a-3p
- hsa-miR-382-3p
- hsa-miR-548c-3p
- hsa-miR-10b-3p
- hsa-miR-192-3p
- hsa-miR-1262
- hsa-miR-331-3p
- hsa-miR-3128
- hsa-miR-1911-3p
- hsa-miR-1286
- hsa-miR-4500
- hsa-miR-520d-3p
- hsa-miR-944
- hsa-miR-588
- hsa-miR-154-3p
- hsa-miR-4319
- hsa-miR-146a-3p
- hsa-miR-377-3p
- hsa-miR-548d-3p
- hsa-miR-492
- hsa-miR-544a
- hsa-miR-1276
- hsa-miR-513c-5p
- hsa-miR-1287-5p
- hsa-miR-556-3p
- hsa-miR-497-3p
- hsa-miR-221-3p
- hsa-miR-522-3p
- hsa-miR-379-3p
- hsa-miR-22-3p
- hsa-miR-539-5p
- hsa-miR-3129-5p
- hsa-miR-3182
- hsa-miR-373-3p
